Creatine Deficiency, Guanidinoacetate Methyltransferase Deficiency
Homo sapiens, PathWhiz, Enrichment Map gene sets

Identifier: PW000480

Genes (20):
ALDH4A1, ARG1, ASL, ASS1, CKB, CPS1, DAO, EPRS1, GAMT, GATM, GLUD1, GOT1, NOS1, OAT, OTC, P4HA3, PRODH, PYCR2, RARS2, SLC25A15
